Organism: Bos taurus
Source: Gene Ontology annotations
Aspect: molecular function
Evidence codes: IBA biological aspect of ancestor; IDA direct assay; IEA electronic annotation; ISS sequence or structural similarity

Genes annotated directly (9):
- CLEC4D (C-type lectin domain family 4 member D): enables, IBA; IEA
- CLEC4E (C-type lectin domain family 4 member E): enables, IBA; IEA
- CLEC6A (C-type lectin domain containing 6A): enables, ISS; IBA
- CLEC7A (C-type lectin domain containing 7A): enables, IEA; ISS; IBA
- COLEC12 (collectin subfamily member 12): enables, ISS; IBA
- FCN1 (ficolin 1): enables, ISS
- NLRP1 (NLR family pyrin domain containing 1): enables, IBA; IEA
- NOD2 (nucleotide binding oligomerization domain containing 2): enables, ISS; IBA; IEA
- TLR9 (toll like receptor 9): enables, IDA PMID:25686612; IBA; IEA

Genes annotated directly: enables, IEA (8):
NOD1, GZMK, TLR8, TLR7, IFIH1, MBL2, DHX16, TLR3

Genes annotated directly: enables, IBA (8):
ASGR2 CD207 CLEC10A CLEC4A CLEC4F CLEC4G FCER2 PYCARD

Further genes annotated to more specific terms (9):
CD180, LY96, PGLYRP1, PGLYRP2, PGLYRP4, PTAFR, SCARB1, TLR4, TLR6

GO term: pattern recognition receptor activity
Combining with a pathogen-associated molecular pattern (PAMP), a structure conserved among microbial species to initiate an innate immune response.
Identifier: GO:0038187
Synonyms: PRR; PRR activity
Parent terms: is a signaling receptor activity
Child terms with annotated genes: lipopolysaccharide immune receptor activity (6); peptidoglycan immune receptor activity (3); lipoteichoic acid immune receptor activity (1)
